GO term: phospholipid translocation
Species: Rattus norvegicus
Database: Gene Ontology annotations
Description: The movement of a phospholipid molecule from one leaflet of a membrane bilayer to the opposite leaflet.
Identifier: GO:0045332
Parent terms: is a phospholipid transport; is a lipid translocation
Child terms with annotated genes: plasma membrane phospholipid scrambling (31); lysophospholipid translocation (1); aminophospholipid translocation (7)
Aspect: biological process
Evidence codes: IBA biological aspect of ancestor; IEA electronic annotation; ISO sequence orthology

Genes annotated directly (9):
- Abca1 (ATP binding cassette subfamily A member 1): acts upstream of or within, ISO | involved in, IEA; ISO
- Abcb4 (ATP binding cassette subfamily B member 4): involved in, IBA; ISO
- Ano6 (anoctamin 6): involved in, IEA; ISO
- Atp11c (ATPase phospholipid transporting 11C): involved in, IEA; ISO
- Atp8b1 (ATPase phospholipid transporting 8B1): involved in, IBA; ISO
- Atp8b3 (ATPase phospholipid transporting 8B3): acts upstream of or within, ISO | involved in, IBA
- Cdc50a (cell division cycle 50 P4-ATPase accessory subunit A): acts upstream of or within, ISO | involved in, IBA; ISO
- Kcnn4 (potassium calcium-activated channel subfamily N member 4): acts upstream of or within, ISO
- P2rx7 (purinergic receptor P2X 7): acts upstream of or within, ISO

Genes annotated directly: involved in, ISO (5):
Abca4, Abca7, Abcb1a, Abcc1, Vdac2

Genes annotated directly: involved in, IBA (13):
Abcb1b, Ano3, Ano5, Atp10a, Atp10b, Atp10d, Atp8b2, Atp8b4, Atp8b5, Atp9b, Cdc50b, Slc66a2, Tmem30c

Further genes annotated to more specific terms (31):
Ano4, Ano7, Ano9, Atg9a, Atg9b, Atp11a, Atp8a1, Atp8a2, Clptm1l, Mfsd2a, Plscr1, Plscr1l1, Plscr2, Plscr3, Plscr4, Plscr5, Serinc2, Serinc3, Serinc5, Slc4a1, Stxbp1, Syt1, Tmem41b, Tmem63b, Trpc5,
Vmp1, Xkr4, Xkr6, Xkr7, Xkr8, Xkr9
